Organism: Homo sapiens
Source: miEAA, NPInter mature

microRNAs (11):
hsa-miR-130b-3p hsa-miR-301b-3p hsa-miR-4295 hsa-miR-152-3p hsa-miR-301a-3p hsa-miR-3666 hsa-miR-130a-3p hsa-miR-758-3p hsa-miR-454-3p hsa-miR-3184-3p hsa-miR-423-5p

microRNA set: PSMD6-AS2
